Organism: Rattus norvegicus
Source: Rat Genome Database Pathway Ontology annotations
Evidence codes: ISO sequence orthology

Genes annotated directly: ISO from SMPDB (21):
Ugt1a2 Slc22a8 Ptgs1 Pdia2 Erp29 Pdia6 Cyp2c79 Ugt2b7 Cyp3a2 Ppib Ptgs2 Ugt1a9 Sdf2l1 Hyou1 Slc22a6 Ugt1a1 Dnajb11 Pdia4 Cyp2c6 Hspa5 Hsp90b1

Pathway: ibuprofen pharmacokinetics pathway
The pathway of processing - absorption, distribution, metabolism or elimination - of ibuprofen. The drug is used in the treatment of pain and inflammation. Genetic variations can result in changes in the availability of the drug.
Identifier: PW:0001469
Parent terms: is a ibuprofen drug pathway
